Organism: Homo sapiens
Source: miEAA, GO Annotations indirect mature

microRNAs (27):
- hsa-miR-548s
- hsa-miR-4772-3p
- hsa-miR-874-3p
- hsa-miR-25-3p
- hsa-miR-93-5p
- hsa-miR-1915-5p
- hsa-miR-34c-5p
- hsa-miR-527
- hsa-miR-3926
- hsa-miR-520g-3p
- hsa-miR-3677-5p
- hsa-miR-548q
- hsa-miR-4793-5p
- hsa-miR-6886-3p
- hsa-miR-4312
- hsa-miR-4796-3p
- hsa-miR-518a-5p
- hsa-miR-1296-5p
- hsa-miR-361-5p
- hsa-miR-3157-3p
- hsa-miR-6503-5p
- hsa-miR-6741-5p
- hsa-miR-8063
- hsa-miR-520h
- hsa-miR-2276-3p
- hsa-miR-938
- hsa-miR-4527

microRNA set: axonal transport (GO:0098930)
